PMC5189936-pgen.1006477.s017.xlsx-183DEGs Interaction Model-183 mRNA DEGs 62 Down-Regulated And 121 Up-Regulated Genes Identified Using Age Tissue Interaction Contrast In Limma
Homo sapiens, Enrichr library Rummagene signatures

Study: PMC5189936
Set type: gene sets mined from supplementary tables of open-access papers
Resource: https://rummagene.com/

Labelled up (175):
C1S, CP, CD2, PCDH10, SOX10, C4B, IKZF1, DRP2, ELOVL2, LTB, CD19, BASP1, DNAJA4, OR4F29, CFB, RIPOR3, OR4F21, ELN, IL18R1, ZC3H12A, ERG, SMS, SERPINA3, SCD, C4A,
UBD, RETREG1, GJD3, CDKN2B, ACAP1, HLA-DOB, FMOD, SLAMF6, CCL5, TMEM178A, SLC46A3, CCDC74A, BAMBI, TBX5, HOXA2, CMTM8, MALL, C2, IGSF5, C1R, LYZ, PCOLCE, AQP11, TIAM1, MAP2,
P2RY1, SNCA, E2F2, GPR183, CCL19, EPHA3, HS3ST1, SASH3, MESP1, ZIC2, COL28A1, CCL21, LTB4R2, PTPRO, CDH26, C4B_2, COL2A1, ELOVL7, TGM2, MNDA, ZIC5, CXCR4, ASB13, CLGN, CD6,
OR4F16, CYP3A5, FOLH1B, CD3E, LIMD2, SLC35F1, CD79A, CDKN2A, SCML4, TPSB2, PDE3B, CD84, LUM, APLN, NKG7, NRG4, NUP62CL, MXRA8, CYP3A43, PLP1, H2BC13, CTSK, LTF, CARTPT, CD96,
RELN, KLRB1, INSIG1, CARMIL2, NAMPT, CEACAM20, TRPC4, NXPH4, CYP51A1, PRKCQ, HES6, ELANE, GLI2, GPRIN3, TPSAB1, FAM3D, GPR88, SULF1, P3H2, STK33, CXCL13, MMP7, CD3G, IL7R, MASP1,
LMAN1L, COLGALT1, VWA2, SAMD3, ADGRF1, CRYM, CLSTN3, PAPLN, ANGPTL7, PTPRC, ST6GALNAC5, CD3D, PPP2R2C, FLRT2, P2RX2, NCAM2, ADAMTS1, CCDC74B, JAML, DOCK2, LAX1, SALL3, PHLDA2, CNTN1, HLA-DMB,
RALYL, ADAMTSL2, TBX19, TRAF3IP3, EOMES, THBS2, HES1, PYHIN1, ALDOC, F10, GPR37L1, OR4F3, ENPEP, CD37, CPA3, APOE, CADM2, MMP9, CHRD, FOLH1, CCR7, CRISP2, ITK, CD180, CYP1A2
